GO term: neurotransmitter receptor internalization
Species: Canis lupus familiaris
Database: Gene Ontology annotations
Description: A receptor-mediated endocytosis process that results in the internalization of a neurotransmitter receptor.
Identifier: GO:0099590
Parent terms: is a receptor internalization
Child terms with annotated genes: postsynaptic neurotransmitter receptor internalization (3)
Aspect: biological process
Evidence codes: IEA electronic annotation

Genes annotated directly: involved in, IEA (6):
- CACNG2 (calcium voltage-gated channel auxiliary subunit gamma 2)
- CACNG3 (calcium voltage-gated channel auxiliary subunit gamma 3)
- CACNG4 (calcium voltage-gated channel auxiliary subunit gamma 4)
- CACNG5 (calcium voltage-gated channel auxiliary subunit gamma 5)
- CACNG7 (calcium voltage-gated channel auxiliary subunit gamma 7)
- CACNG8 (calcium voltage-gated channel auxiliary subunit gamma 8)

Further genes annotated to more specific terms (3):
- AP2M1 (adaptor related protein complex 2 subunit mu 1)
- AP2B1 (adaptor related protein complex 2 subunit beta 1)
- AP3M1 (adaptor related protein complex 3 subunit mu 1)
